Organism: Homo sapiens
Source: Harmonizome dataset TargetScan Predicted Conserved microRNA Targets
Set type: microRNA
Association: target gene-microRNA associations predicted using conserved miRNA seed sequences
Measurement: association by computational motif search

Genes (30):
SH3BGRL3, SPTBN4, UNC5A, ZNF385A, LRP3, TMEM253, VPS37D, KCNAB3, CYTH2, PODXL2, ZNF827, CSMD2, HOXB8, GRIN2D, UBE2L3, PHLDB3, CYP4F22, JUNB, NPAS4, RARA, NRGN, LINC01465, CAMK2N2, PPFIA3, TGFB1,
KLC2, PLEKHG5, SLC25A35, SEC14L2, PAX2

Gene list: hsa-miR-744
microRNA 744. microRNAs (miRNAs) are short (20-24 nt) non-coding RNAs that are involved in post-transcriptional regulation of gene expression in multicellular organisms by affecting both the stability and translation of mRNAs. miRNAs are transcribed by RNA polymerase II as part of capped and polyadenylated primary transcripts (pri-miRNAs) that can be either protein-coding or non-coding. The primary transcript is cleaved by the Drosha ribonuclease III enzyme to produce an approximately 70-nt stem-loop precursor miRNA (pre-miRNA), which is further cleaved by the cytoplasmic Dicer ribonuclease to generate the mature miRNA and antisense miRNA star (miRNA*) products. The mature miRNA is incorporated into a RNA-induced silencing complex (RISC), which recognizes target mRNAs through imperfect base pairing with the miRNA and most commonly results in translational inhibition or destabilization of the target mRNA. The RefSeq represents the predicted microRNA stem-loop. [provided by RefSeq, Sep 2009] (NCBI Entrez Gene Database, 100126313)
Link: http://www.targetscan.org/cgi-bin/targetscan/vert_70/targetscan.cgi?mirg=hsa-miR-744
